# transforming growth factor beta receptor activity, type III

Organism: Homo sapiens
Source: Gene Ontology annotations
Aspect: molecular function
Evidence codes: IDA direct assay; IEA electronic annotation

Combining with transforming growth factor beta to initiate a change in cell activity; facilitates ligand binding to type I and type II TGF-beta receptors.

Genes annotated directly (1):
- TGFBR3 (transforming growth factor beta receptor 3): enables, IDA PMID:10746731; IDA PMID:11157754; IEA

Identifier: GO:0070123
Synonyms: type III TGF-beta receptor activity; type III TGFbeta receptor activity; type III transforming growth factor beta receptor activity
Parent terms: is a transforming growth factor beta receptor activity
